Organism: Drosophila melanogaster
Source: FlyEnrichr library GO Biological Process GeneRIF Predicted zscore
Set type: genes predicted for the term from their co-expression with genes already linked to it

Genes (110):
ACC, Acer, Acsl, Adh, AkhR, Alas, Aldh, Amph, anchor, Apoltp, betaTub97EF, bgm, CG17919, CG6178, cry, CrzR, D2hgdh, speck, daw, Desat1, Dif, DNaseII, dsb, eas, Efr,
Eno, Est-6, fbl, Fmo-2, fon, for, foxo, Gal, Gba1b, Gk1, glob1, Gnmt, Gpdh1, Gpo1, gzl, HDAC6, Idgf2, Idgf4, Idh, if, Indy, Iris, Irk2, Lapsyn, Lip4,
Lpin, LpR1, Lsd-1, ltl, mAcon1, Marf, Men, Mfe2, mino, Mlp84B, mlt, mmy, modSP, Mpc1, Mtpalpha, Mtpbeta, mxt, nec, Nha1, Nha2, Npl4, Oda, Pdh, Pdxk, Pfas,
PGRP-LC, Pink1, pix, PKD, pug, pyd3, RFeSP, Rift, Rim2, sals, Sap-r, Scsalpha1, SdhB, sesB, Sesn, SLC22A, smp-30, Sod1, SPE, Spn42Dd, Strn-Mlck, svp, t, Tg, Thor,
Tps1, Treh, tsl, up, v, wat, wdp, whd, wupA, Zasp66

Gene list: coenzyme A biosynthetic process (GO:0015937)
